Organism: Canis lupus familiaris
Source: Gene Ontology annotations
Aspect: molecular function
Evidence codes: IBA biological aspect of ancestor; IEA electronic annotation

Genes annotated directly (2):
- LDAH (lipid droplet associated hydrolase): enables, IEA
- LIPE (lipase E, hormone sensitive type): enables, IBA; IEA

GO term: sterol ester esterase activity
Catalysis of the reaction: a sterol ester + H2O = a fatty acid + a sterol + H+.
Identifier: GO:0004771
Synonyms: sterol esterase activity
Parent terms: is a lipase activity; is a carboxylic ester hydrolase activity
